Organism: Caenorhabditis elegans
Source: WormEnrichr library Coexpression Predicted GO Biological Process 2018
Set type: genes predicted for the term from their co-expression with genes already linked to it

Genes (41):
- zipt-3 (Zinc/iron permease)
- nol-9 (Polynucleotide 5'-hydroxyl-kinase nol-9)
- F52C12.6 (Protein kinase domain-containing protein;non-specific serine/threonine protein kinase)
- kbp-2 (Mediator of RNA polymerase II transcription subunit 21)
- F52C6.3 (Ubiquitin-like domain-containing protein)
- C11D2.7 (PUA domain-containing protein)
- mrps-21 (Mitochondrial Ribosomal Protein, Small)
- C49H3.4 (Sm domain-containing protein)
- bmk-1 (Kinesin-like protein)
- mtcu-1 (TrmE-type G domain-containing protein)
- ate-1 (ATE_N domain-containing protein;Arginyl-tRNA--protein transferase 1)
- pig-1 (Maternal embryonic leucine zipper kinase)
- gro-1 (C2H2-type domain-containing protein)
- aspm-1 (Calponin-homology (CH) domain-containing protein)
- fcd-2 (FANCD2)
- spd-3 (Spindle defective protein 3)
- josd-1 (ubiquitinyl hydrolase 1)
- pen-2 (Gamma-secretase subunit pen-2)
- exos-7 (Ribosomal RNA-processing protein 42)
- ZK1127.5 (putative RNA 3'-terminal phosphate cyclase-like protein)
- mes-3 (Polycomb protein mes-3)
- F45G2.9 (rRNA methyltransferase 2, mitochondrial)
- coa-6 (Cytochrome c oxidase assembly factor 6 homolog;PRORP domain-containing protein)
- emg-1 (Ribosomal RNA small subunit methyltransferase nep-1)
- apc-1 (Anaphase-promoting complex subunit 1)
- tsen-34 (tRNA-intron lyase;tRNA_int_endo domain-containing protein)
- acl-11 (Phospholipid/glycerol acyltransferase domain-containing protein)
- dcr-1 (Death-promoting deoxyribonuclease)
- memb-1 (Golgi SNAP receptor complex member 2 homolog memb-1)
- mtr-4 (mRNA transport homolog 4)
- leo-1 (RNA polymerase-associated protein LEO1)
- cpsf-3 (Cleavage and polyadenylation specificity factor subunit 3)
- mxl-1 (Max-like protein 1)
- tpk-1 (thiamine pyrophosphokinase 1)
- sms-2 (Phosphatidylcholine:ceramide cholinephosphotransferase 2)
- nstp-1 (UAA transporter)
- eri-1 (3'-5' exonuclease eri-1)
- hda-3 (Histone deacetylase)
- C48B6.2 (U3 small nucleolar ribonucleoprotein imp3)
- mdt-20 (Mediator of RNA polymerase II transcription subunit 20)
- mals-1 (Mitochondrial Assembly of ribosomal Large Subunit)

Gene set: protein maturation (GO:0051604)
